# Megakaryocyte, Salivary gland

Organism: Homo sapiens
Source: CellMarker 2.0
Tissue: Salivary gland
Condition: normal

Marker genes (1):
- MYL9 (myosin light chain 9): experiment (PMID 33101705)

Cell Ontology: CL:0000556
Papers: The differential immune responses to COVID-22 in peripheral and lung revealed by single-cell RNA sequencing. Cell discovery 2020 (PMID 33101705)
